Organism: Bos taurus
Source: Gene Ontology annotations
Aspect: molecular function
Evidence codes: IBA biological aspect of ancestor

Genes annotated directly (1):
- HYKK (hydroxylysine kinase): enables, IBA

Further genes annotated to more specific terms (1):
ALDH18A1

GO term: amino acid kinase activity
Catalysis of the transfer of a phosphate group, usually from ATP, to an amino acid substrate.
Identifier: GO:0019202
Parent terms: is a kinase activity
Child terms with annotated genes: glutamate 5-kinase activity (1); hydroxylysine kinase activity (1)
